Organism: Homo sapiens
Source: Enrichr library DisGeNET
Set type: genes associated with a disease
Resource: https://www.disgenet.org

Genes (41):
- ACSL3 (acyl-CoA synthetase long chain family member 3)
- ACTB (actin beta)
- ACTG1 (actin gamma 1)
- AFG3L2 (AFG3 like matrix AAA peptidase subunit 2)
- ARTN (artemin)
- BCL2 (BCL2 apoptosis regulator)
- BMP15 (bone morphogenetic protein 15)
- CALD1 (caldesmon 1)
- COL1A1 (collagen type I alpha 1 chain)
- COL3A1 (collagen type III alpha 1 chain)
- DCHS1 (dachsous cadherin-related 1)
- DCN (decorin)
- DNA2 (DNA replication helicase/nuclease 2)
- DNM2 (dynamin 2)
- ECEL1 (endothelin converting enzyme like 1)
- EDN1 (endothelin 1)
- EIF3K (eukaryotic translation initiation factor 3 subunit K)
- ELN (elastin)
- FBN1 (fibrillin 1)
- FOXL2 (forkhead box L2)
- KIF21A (kinesin family member 21A)
- LAMC1 (laminin subunit gamma 1)
- MMP9 (matrix metallopeptidase 9)
- MYBPH (myosin binding protein H)
- MYH3 (myosin heavy chain 3)
- NIPBL (NIPBL cohesin loading factor)
- NPY (neuropeptide Y)
- PAX6 (paired box 6)
- PHOX2A (paired like homeobox 2A)
- POLG (DNA polymerase gamma, catalytic subunit)
- POLG2 (DNA polymerase gamma 2, accessory subunit)
- RIT1 (Ras like without CAAX 1)
- STAC3 (SH3 and cysteine rich domain 3)
- TAC1 (tachykinin precursor 1)
- TCOF1 (treacle ribosome biogenesis factor 1)
- TNC (tenascin C)
- TUBB3 (tubulin beta 3 class III)
- TUBB6 (tubulin beta 6 class V)
- TWIST1 (twist family bHLH transcription factor 1)
- TWNK (twinkle mtDNA helicase)
- ZFHX4 (zinc finger homeobox 4)

Set: Ptosis
